# iron-sulfur cluster binding

Organism: Aspergillus nidulans FGSC A4
Source: Gene Ontology annotations
Aspect: molecular function
Evidence codes: IBA biological aspect of ancestor; IEA electronic annotation; ISS sequence or structural similarity

Binding to an iron-sulfur cluster, a combination of iron and sulfur atoms.

Genes annotated directly (4):
- ANIA_03686 (uncharacterized protein): enables, IBA
- cfd1: enables, IBA; IEA
- nar1 (iron-sulfur cluster assembly protein NAR1): enables, ISS
- nbp35 (Fe-S cluster-binding ATPase): enables, IBA; IEA

Genes annotated directly: enables, IEA (24):
ANIA_11251, ANIA_06643, hxnS, hxA, ANIA_00502, acoA, ANIA_04297, ANIA_05953, ANIA_04288, dre2, ANIA_04977, ANIA_00947, ANIA_07600, sdh2, ANIA_05134, niiA, ANIA_07525, ANIA_02294, ANIA_07611, isa1, ANIA_04655, ANIA_00447, AN9486, cox15

Further genes annotated to more specific terms (26):
- acoB
- ANIA_01986 (ferroxidase)
- ANIA_03296 (Rieske (2Fe-2S) protein)
- ANIA_04304 (monothiol glutaredoxin GRX5)
- ANIA_05300 (uncharacterized protein)
- ANIA_05629 (NADH-quinone oxidoreductase subunit ndiA)
- ANIA_05703 (NuoI/complex I 23 kDa subunit family protein)
- ANIA_05797 (inositol polyphosphate kinase VIP1)
- ANIA_06639 (putative 2-methylcitrate dehydratase mcdB)
- ANIA_06756 (aromatic ring-hydroxylating oxygenase subunit alpha)
- ANIA_07364 (Rieske)
- ANIA_07567 (PICOT family protein)
- ANIA_07642 (uncharacterized protein)
- ANIA_07752 (ferrochelatase HEM15)
- ANIA_08656 (aromatic ring-hydroxylating oxygenase subunit alpha)
- ANIA_09436 (TFIIH/NER complex ATP-dependent 5'-3' DNA helicase subunit RAD3)
- ANIA_10493 (uncharacterized protein)
- ANIA_10836 (putative iron-sulfur cluster-binding protein)
- ANIA_10842 (RHO alpha subunit C-terminal catalytic domain-containing protein)
- ANIA_11366 (uncharacterized protein)
- dph1 (2-(3-amino-3-carboxypropyl)histidine synthase DPH1)
- dph2
- luA (3-isopropylmalate dehydratase LEU1)
- lysF (homoaconitase LysF)
- nfr1 (protein aifA)
- rip1 (ubiquinol--cytochrome-c reductase catalytic subunit RIP1)

Identifier: GO:0051536
Synonyms: Fe/S binding; iron sulfur cluster binding; iron sulphur cluster binding; iron-sulphur cluster binding
Parent terms: is a metal cluster binding
Child terms with annotated genes: 2 iron, 2 sulfur cluster binding (26); 4 iron, 4 sulfur cluster binding (23)
